# glucan 1,3-alpha-glucosidase activity

Organism: Rattus norvegicus
Source: Gene Ontology annotations
Aspect: molecular function
Evidence codes: IBA biological aspect of ancestor; IEA electronic annotation; ISO sequence orthology

Catalysis of the hydrolysis of terminal (1->3)-alpha-D-glucosidic links in 1,3-alpha-D-glucans.

Genes annotated directly (1):
- Ganab (glucosidase II alpha subunit): enables, IBA; IEA; ISO

Identifier: GO:0033919
Parent terms: is a alpha-glucosidase activity
